Organism: Homo sapiens
Source: Harmonizome dataset GeneRIF Biological Term Annotations
Set type: biological term
Association: gene-biological term associations from literature-supported statements describing functions of genes
Measurement: association by literature curation

Genes (39):
AGTR2, ADD1, ACE, NR3C2, AGTR1, REN, RASD1, TGFB1, NR2F2, CTSD, SCNN1B, ADCY6, MAS1, AGER, NR1H3, HSD11B2, AGT, NR2F6, PTX3, NPPB, CYP11B2, HADHB, PTGES, VDR, ENPEP,
PRSS8, MAPK8, CYP11B1, EDN1, ADD2, ATP6AP2, ADRB1, ZBTB16, KISS1, ELAVL1, PPARG, PCBP1, APEX1, CYP2C9

Set: renin
